# H3K4me3_fibroblast of the aortic adventitia_hg19_1

Organism: Homo sapiens
Source: Harmonizome dataset ENCODE Histone Modification Site Profiles
Set type: histone modification site profile
Association: gene-histone modification site profile associations by modification of histone near gene in cell line
Measurement: histone DNA-binding by ChIP-seq

Genes (2162):
A4GALT AAAS AACS AADAT AAGAB AAK1 AAMDC AAMP AANAT AAR2 AARD AARS1 AARS2 AARSD1 AASDH AASDHPPT AASS AATF ABAT ABCA1 ABCA11P ABCA17P ABCA2 ABCA3 ABCA5
ABCA6 ABCA7 ABCA8 ABCA9 ABCB10 ABCB4 ABCB6 ABCB7 ABCB8 ABCB9 ABCC1 ABCC10 ABCC3 ABCC4 ABCC5 ABCC6P1 ABCC6P2 ABCD1 ABCD2 ABCD3 ABCD4 ABCE1 ABCF2 ABCF3 ABCG2
ABCG4 ABHD1 ABHD10 ABHD11 ABHD12 ABHD12B ABHD13 ABHD14A ABHD14A-ACY1 ABHD14B ABHD15 ABHD17A ABHD17B ABHD17C ABHD18 ABHD2 ABHD3 ABHD4 ABHD5 ABHD6 ABHD8 ABI1 ABI2 ABI3BP ABL1
ABL2 ABLIM1 ABLIM2 ABLIM3 ABR ABRACL ABT1 ABTB1 ABTB2 ABTB3 ACAA1 ACAA2 ACACA ACAD10 ACAD11 ACAD8 ACAD9 ACADL ACADM ACADS ACADSB ACADVL ACAP2 ACAP3 ACAT1
ACAT2 ACBD3 ACBD4 ACBD5 ACBD6 ACBD7 ACCS ACD ACE ACER2 ACER3 ACHE ACIN1 ACKR3 ACKR4 ACLY ACO1 ACO2 ACOT1 ACOT11 ACOT12 ACOT13 ACOT2 ACOT4 ACOT7
ACOT8 ACOT9 ACOX1 ACOX2 ACOX3 ACP1 ACP2 ACP6 ACRBP ACSF2 ACSF3 ACSL1 ACSL3 ACSL4 ACSL6 ACSM3 ACSS1 ACSS2 ACSS3 ACTA2 ACTB ACTC1 ACTG1 ACTL10 ACTL6A
ACTMAP ACTN1 ACTN2 ACTN3 ACTN4 ACTR10 ACTR1A ACTR1B ACTR2 ACTR3 ACTR3B ACTR3C ACTR5 ACTR6 ACTR8 ACTRT3 ACVR1 ACVR1B ACVR1C ACVR2A ACVR2B ACVRL1 ACY1 ACY3 ACYP1
ACYP2 ADA ADAM10 ADAM11 ADAM12 ADAM15 ADAM17 ADAM19 ADAM22 ADAM23 ADAM32 ADAM33 ADAM9 ADAMTS1 ADAMTS10 ADAMTS12 ADAMTS14 ADAMTS15 ADAMTS16 ADAMTS17 ADAMTS18 ADAMTS19 ADAMTS2 ADAMTS3 ADAMTS4
ADAMTS5 ADAMTS6 ADAMTS7 ADAMTS8 ADAMTS9 ADAMTS9-AS2 ADAMTSL1 ADAMTSL3 ADAMTSL4 ADAMTSL5 ADAP1 ADAP2 ADAR ADARB1 ADAT1 ADAT2 ADAT3 ADCK1 ADCK2 ADCK5 ADCY1 ADCY2 ADCY3 ADCY4 ADCY5
ADCY6 ADCY9 ADCYAP1 ADD1 ADD2 ADD3 ADGB ADGRA2 ADGRA3 ADGRB2 ADGRB3 ADGRD1 ADGRD2 ADGRE2 ADGRE5 ADGRF3 ADGRG2 ADGRG6 ADGRL1 ADGRL2 ADGRL4 ADGRV1 ADH1B ADH5 ADHFE1
ADI1 ADIPOR1 ADIPOR2 ADIRF ADISSP ADK ADM ADM2 ADNP ADNP2 ADO ADORA1 ADORA2B ADPGK ADPRH ADPRM ADPRS ADRA1B ADRA1D ADRA2A ADRA2B ADRA2C ADRB2 ADRM1 ADSL
ADSS1 ADSS2 AEBP1 AEBP2 AEN AFAP1 AFAP1L1 AFF1 AFF2 AFF4 AFG3L1P AFG3L2 AFMID AFTPH AGA AGAP1 AGAP11 AGAP3 AGBL2 AGBL3 AGBL4 AGBL5 AGFG1 AGFG2 AGGF1
AGK AGL AGMAT AGO1 AGO2 AGO3 AGO4 AGPAT1 AGPAT2 AGPAT3 AGPAT4 AGPAT5 AGPS AGRN AGRP AGT AGTPBP1 AGTR1 AGTRAP AHCTF1 AHCY AHCYL1 AHCYL2 AHDC1 AHI1
AHNAK AHNAK2 AHR AHSA1 AHSA2P AHSP AIDA AIF1L AIFM1 AIFM2 AIFM3 AIG1 AIMP1 AIMP2 AIP AIRIM AJM1 AJUBA AK1 AK2 AK3 AK4 AK5 AK7 AK8
AK9 AKAP1 AKAP10 AKAP11 AKAP12 AKAP13 AKAP5 AKAP7 AKAP8 AKAP8L AKAP9 AKIP1 AKIRIN1 AKIRIN2 AKNA AKR1A1 AKR1B1 AKR1B10 AKR1B15 AKR1C1 AKR1E2 AKR7A2 AKR7A3 AKT1 AKT1S1
AKT2 AKT3 AKTIP ALAD ALAS1 ALCAM ALDH16A1 ALDH18A1 ALDH1A1 ALDH1A2 ALDH1A3 ALDH1B1 ALDH1L1 ALDH1L2 ALDH2 ALDH3A2 ALDH4A1 ALDH5A1 ALDH6A1 ALDH7A1 ALDH9A1 ALDOA ALDOC ALG1 ALG10
ALG10B ALG11 ALG12 ALG13 ALG14 ALG1L1P ALG2 ALG3 ALG5 ALG6 ALG8 ALG9 ALK ALKBH1 ALKBH2 ALKBH3 ALKBH4 ALKBH5 ALKBH6 ALKBH7 ALKBH8 ALMS1 ALOX5 ALOXE3 ALPK1
ALPL ALS2 ALS2CL ALX1 ALX4 ALYREF AMACR AMBRA1 AMD1 AMDHD1 AMDHD2 AMER1 AMER2 AMFR AMIGO1 AMIGO2 AMIGO3 AMMECR1L AMN AMN1 AMOT AMOTL1 AMOTL2 AMPD2 AMPD3
AMPH AMZ2 AMZ2P1 ANAPC1 ANAPC10 ANAPC11 ANAPC13 ANAPC15 ANAPC16 ANAPC2 ANAPC4 ANAPC5 ANAPC7 ANG ANGEL1 ANGEL2 ANGPT1 ANGPTL1 ANGPTL2 ANGPTL4 ANGPTL5 ANK2 ANK3 ANKAR ANKDD1A
ANKEF1 ANKFY1 ANKH ANKHD1 ANKHD1-EIF4EBP3 ANKIB1 ANKLE1 ANKLE2 ANKMY1 ANKMY2 ANKRA2 ANKRD10 ANKRD11 ANKRD12 ANKRD13A ANKRD13B ANKRD13C ANKRD13D ANKRD16 ANKRD17 ANKRD18A ANKRD18B ANKRD18DP ANKRD19P ANKRD20A11P
ANKRD20A4P ANKRD20A5P ANKRD24 ANKRD26 ANKRD27 ANKRD28 ANKRD29 ANKRD30B ANKRD30BL ANKRD31 ANKRD33B ANKRD34A ANKRD34B ANKRD35 ANKRD36 ANKRD36B ANKRD36BP2 ANKRD37 ANKRD39 ANKRD40 ANKRD42 ANKRD44 ANKRD45 ANKRD46 ANKRD49
ANKRD50 ANKRD52 ANKRD53 ANKRD54 ANKRD6 ANKRD63 ANKRD65 ANKRD9 ANKS1A ANKS1B ANKS3 ANKS6 ANKZF1 ANLN ANO10 ANO2 ANO3 ANO4 ANO5 ANO6 ANO8 ANP32A ANP32B ANP32E ANPEP
ANTXR1 ANTXR2 ANXA1 ANXA11 ANXA2 ANXA2R ANXA3 ANXA4 ANXA5 ANXA6 ANXA7 AOPEP AOX1 AP1AR AP1B1 AP1G1 AP1G2 AP1M1 AP1S1 AP1S2 AP1S3 AP2A1 AP2A2 AP2B1 AP2M1
AP2S1 AP3B1 AP3B2 AP3D1 AP3M1 AP3M2 AP3S1 AP3S2 AP4B1 AP4E1 AP4M1 AP4S1 AP5M1 AP5S1 AP5Z1 APAF1 APBA1 APBA3 APBB1 APBB1IP APBB2 APBB3 APC APC2 APCDD1
APCDD1L APEH APEX1 APEX2 APH1A APH1B API5 APIP APLF APLN APLP1 APLP2 APMAP APOA1 APOA5 APOBEC3B APOBEC3C APOBEC3D APOBEC3F APOBEC3G APOC1 APOC1P1 APOE APOL1 APOL2
APOL6 APOLD1 APOM APOO APOOL APP APPBP2 APPL1 APPL2 APRT APTX AQP11 AQP3 AQP5 AQR AR ARAF ARAP1 ARAP2 ARAP3 ARC ARCN1 AREG AREL1 ARF1
ARF3 ARF4 ARF5 ARF6 ARFGAP1 ARFGAP2 ARFGAP3 ARFGEF1 ARFGEF2 ARFGEF3 ARFIP1 ARFIP2 ARFRP1 ARG2 ARGLU1 ARHGAP1 ARHGAP10 ARHGAP11A ARHGAP11B ARHGAP12 ARHGAP17 ARHGAP18 ARHGAP19 ARHGAP19-SLIT1 ARHGAP20
ARHGAP21 ARHGAP22 ARHGAP23 ARHGAP24 ARHGAP26 ARHGAP29 ARHGAP31 ARHGAP33 ARHGAP4 ARHGAP42 ARHGAP44 ARHGAP5 ARHGAP5-AS1 ARHGAP6 ARHGDIA ARHGDIB ARHGDIG ARHGEF1 ARHGEF10 ARHGEF10L ARHGEF11 ARHGEF12 ARHGEF16 ARHGEF17 ARHGEF18
ARHGEF2 ARHGEF25 ARHGEF26 ARHGEF26-AS1 ARHGEF28 ARHGEF3 ARHGEF37 ARHGEF39 ARHGEF40 ARHGEF7 ARHGEF9 ARID1A ARID1B ARID2 ARID3A ARID3B ARID3C ARID4A ARID4B ARID5A ARID5B ARIH1 ARIH2 ARIH2OS ARK2N
ARL1 ARL10 ARL13B ARL14EP ARL15 ARL16 ARL17A ARL2 ARL2-SNX15 ARL2BP ARL3 ARL4A ARL4C ARL4D ARL5A ARL5B ARL5C ARL6 ARL6IP1 ARL6IP4 ARL6IP5 ARL6IP6 ARL8A ARL8B ARL9
ARMC1 ARMC10 ARMC2 ARMC3 ARMC5 ARMC6 ARMC7 ARMC8 ARMC9 ARMCX1 ARMCX2 ARMCX3 ARMCX4 ARMCX5 ARMCX5-GPRASP2 ARMCX6 ARMH1 ARMH3 ARMH4 ARNT ARNT2 ARPC1A ARPC1B ARPC2 ARPC3
ARPC4 ARPC4-TTLL3 ARPC5 ARPC5L ARPIN ARPIN-AP3S2 ARPP19 ARRB1 ARRB2 ARRDC1 ARRDC1-AS1 ARRDC2 ARRDC3 ARRDC4 ARSA ARSB ARSD ARSG ARSI ARSJ ARSK ART3 ART4 ART5 ARTN
ARV1 ARVCF AS3MT ASAH1 ASAH2B ASAP1 ASAP2 ASAP3 ASB1 ASB13 ASB16 ASB16-AS1 ASB3 ASB5 ASB6 ASB7 ASB8 ASCC1 ASCC2 ASCC3 ASCL1 ASCL2 ASF1A ASF1B ASGR1
ASH1L ASH2L ASIC1 ASL ASNS ASNSD1 ASPH ASPHD1 ASPHD2 ASPM ASPN ASPSCR1 ASRGL1 ASS1 ASTE1 ASTN1 ASTN2 ASXL1 ASXL2 ASXL3 ATAD1 ATAD2 ATAD2B ATAD3A ATAD3B
ATAD5 ATE1 ATF1 ATF2 ATF3 ATF4 ATF5 ATF6 ATF6B ATF7 ATF7IP ATF7IP2 ATG10 ATG101 ATG12 ATG13 ATG14 ATG16L1 ATG16L2 ATG2A ATG2B ATG3 ATG4A ATG4B ATG4C
ATG4D ATG5 ATG7 ATG9A ATIC ATL1 ATL2 ATL3 ATM ATMIN ATN1 ATOH1 ATOH7 ATOH8 ATOX1 ATP10A ATP10D ATP11A ATP11B ATP13A1 ATP13A2 ATP1A1 ATP1A1-AS1 ATP1A3 ATP1B1
ATP1B2 ATP1B3 ATP2A1 ATP2A2 ATP2A3 ATP2B4 ATP2C1 ATP5F1A ATP5F1B ATP5F1C ATP5F1D ATP5F1E ATP5IF1 ATP5MC1 ATP5MC2 ATP5MC3 ATP5ME ATP5MF ATP5MF-PTCD1 ATP5MG ATP5MJ ATP5PB ATP5PD ATP5PF ATP5PO
ATP6AP1 ATP6AP2 ATP6V0A1 ATP6V0A2 ATP6V0B ATP6V0C ATP6V0CP3 ATP6V0D1 ATP6V0E1 ATP6V0E2 ATP6V1A ATP6V1B2 ATP6V1C1 ATP6V1C2 ATP6V1D ATP6V1E1 ATP6V1F ATP6V1G1 ATP6V1G2 ATP6V1H ATP7A ATP7B ATP8A1 ATP8A2 ATP8B1
ATP8B2 ATP8B3 ATP9A ATP9B ATPAF1 ATPAF2 ATR ATRAID ATRIP ATRN ATRNL1 ATRX ATXN1 ATXN10 ATXN1L ATXN2 ATXN2L ATXN3 ATXN7 ATXN7L1 ATXN7L2 ATXN7L3 ATXN7L3B AUH AUNIP
AUP1 AURKA AURKAIP1 AURKB AUTS2 AVEN AVL9 AVPI1 AVPR1A AVPR1B AXDND1 AXIN1 AXIN2 AXL AZI2 AZIN1 AZIN2 B2M B3GALNT1 B3GALNT2 B3GALT2 B3GALT4 B3GALT5-AS1 B3GALT6 B3GAT2
B3GAT3 B3GLCT B3GNT1 B3GNT2 B3GNT4 B3GNT5 B3GNT7 B3GNT8 B3GNT9 B4GALNT1 B4GALNT2 B4GALNT3 B4GALNT4 B4GALT1 B4GALT2 B4GALT3 B4GALT4 B4GALT5 B4GALT6 B4GALT7 B9D1 B9D2 BAALC BAALC-AS2 BABAM1
BABAM2 BACC1 BACE1 BACE2 BACH2 BAD BAG1 BAG2 BAG3 BAG4 BAG5 BAHCC1 BAHD1 BAIAP2 BAIAP2L1 BAIAP3 BAK1 BAMBI BANF1 BANK1 BANP BAP1 BARD1 BARHL1 BARHL2
BARX2 BASP1 BATF2 BATF3 BAX BAZ1A BAZ1B BAZ2A BAZ2B BBC3 BBIP1 BBLN BBOF1 BBS1 BBS10 BBS12 BBS2 BBS4 BBS5 BBS7 BBS9 BBX BCAM BCAN BCAP29
BCAP31 BCAR1 BCAR3 BCAS2 BCAS3 BCAS4 BCAT1 BCAT2 BCCIP BCDIN3D BCHE BCKDHA BCKDHB BCKDK BCL10 BCL11A BCL11B BCL2 BCL2A1 BCL2L1 BCL2L10 BCL2L11 BCL2L12 BCL2L13 BCL2L2
BCL2L2-PABPN1 BCL3 BCL6 BCL6B BCL7A BCL7B BCL7C BCL9 BCL9L BCLAF1 BCO1 BCO2 BCOR BCR BCS1L BDH2 BDKRB1 BDKRB2 BDNF BDNF-AS BDP1 BEAN1 BECN1 BEGAIN BEND3
BEND4 BEND5 BEND6 BEST4 BET1 BET1L BEX1 BEX2 BEX4 BFAR BFSP1 BGN BHLHA15 BHLHE22 BHLHE40 BHLHE41 BHMT2 BICC1 BICD1 BICD2 BICDL1 BID BIK BIN1 BIN3
BIRC2 BIRC3 BIRC5 BIRC6 BIVM BKGD BLCAP BLM BLMH BLOC1S1 BLOC1S1-RDH5 BLOC1S2 BLOC1S3 BLOC1S4 BLOC1S5 BLOC1S5-TXNDC5 BLOC1S6 BLVRA BLVRB BLZF1 BMAL1 BMAL2 BMERB1 BMF BMI1
BMP1 BMP2 BMP2K BMP3 BMP4 BMP6 BMP8A BMP8B BMPER BMPR1A BMPR1B BMPR2 BMS1 BMS1P4 BNC1 BNC2 BNIP1 BNIP2 BNIP3 BNIP3L BOC BOD1 BOD1L1 BOK BOK-AS1
BOLA1 BOLA3 BOLA3-DT BOLL BOP1 BORA BORCS6 BORCS7 BORCS7-ASMT BPGM BPHL BPNT1 BPTF BRAF BRAP BRAT1 BRCA1 BRCA2 BRCC3 BRD1 BRD3 BRD7 BRD8 BRD9 BRF1
BRF2 BRI3 BRI3BP BRINP1 BRINP2 BRINP3 BRIP1 BRIX1 BRK1 BRME1 BRMS1 BRMS1L BROX BRPF1 BRPF3 BRSK1 BRSK2 BRWD1 BRWD1-AS1 BRWD3 BSCL2 BSDC1 BSG BSN BSN-DT
BSND BSPRY BST1 BST2 BTAF1 BTBD1 BTBD10 BTBD19 BTBD2 BTBD3 BTBD6 BTBD7 BTBD8 BTBD9 BTC BTD BTF3 BTF3L4 BTG1 BTG2 BTG3 BTG4 BTN1A1 BTN2A1 BTN2A2
BTN2A3P BTN3A1 BTN3A2 BTN3A3 BTRC BUB1 BUB1B BUB3 BUD13 BUD31 BYSL BZW1 BZW2 C10orf53 C10orf67 C10orf88 C10orf95 C11orf24 C11ORF48 C11orf58 C11orf65 C11orf68 C11orf71 C11orf87 C11orf91
C11orf96 C12orf42 C12orf43 C12orf56 C12orf57 C12orf60 C12orf71 C12orf75 C14orf119 C14orf132 C14orf39 C14orf93 C15orf40 C15orf61 C16orf46 C16orf86 C16orf95 C17orf100 C17orf107 C17orf58 C17orf75 C18ORF21 C18orf32 C18orf54 C19orf12
C19orf25 C19orf44 C19orf47 C19orf48P C19orf53 C19orf73 C1D C1GALT1 C1GALT1C1 C1orf115 C1orf122 C1orf159 C1orf174 C1orf198 C1orf21 C1orf216 C1orf220 C1orf35 C1orf50 C1orf52 C1orf53 C1orf54 C1orf56 C1orf74 C1orf94
C1QBP C1QL1 C1QL3 C1QL4 C1QTNF1 C1QTNF2 C1QTNF4 C1QTNF6 C1R C1RL C1RL-AS1 C1S C20orf144 C20orf96 C21orf58 C21orf91 C21orf91-OT1 C22orf15 C22orf23 C22orf39 C22orf46P C2CD2 C2CD2L C2CD3 C2CD4A
C2CD4B C2CD4C C2CD5 C2orf15 C2orf42 C2orf68 C2orf69 C2orf72 C2orf76 C3 C3orf18 C3orf38 C3orf52 C3orf62 C3orf70 C3orf80 C4orf33 C4orf36 C4orf46 C5orf15 C5orf22 C5orf24 C5orf34 C5orf52 C5orf63
C6orf118 C6orf120 C6orf132 C6orf141 C6orf52 C6orf62 C6orf89 C7orf25 C7orf57 C8G C8orf33 C8orf34 C8orf44 C8orf44-SGK3 C8orf48 C8orf58 C8orf76 C8orf82 C9orf163 C9orf40 C9orf43 C9orf50 C9orf72 C9orf78 C9orf85
CA11 CA12 CA13 CA14 CA2 CA4 CA5B CA5BP1 CA7 CA8 CAAP1 CAB39 CAB39L CABCOCO1 CABIN1 CABLES1 CABLES2 CABP1 CABYR CACFD1 CACHD1 CACNA1A CACNA1B CACNA1C CACNA1D
CACNA1E CACNA1G CACNA1S CACNA2D1 CACNA2D3 CACNB1 CACNB2 CACNB3 CACNB4 CACNG4 CACNG6 CACNG8 CACTIN CACTIN-AS1 CACUL1 CACYBP CAD CADM1 CADM2 CADM4 CADPS CADPS2 CAGE1 CAHM CALB1
CALB2 CALCA CALCB CALCOCO1 CALCOCO2 CALCRL CALD1 CALHM2 CALM1 CALM2 CALM3 CALR CALR3 CALU CALY CAMK1 CAMK1D CAMK2B CAMK2D CAMK2G CAMK2N1 CAMK2N2 CAMK4 CAMKK1 CAMKK2
CAMKMT CAMLG CAMSAP1 CAMSAP2 CAMSAP3 CAMTA1 CAMTA2 CAND1 CAND2 CANT1 CANX CAP1 CAP2 CAPG CAPN1 CAPN10 CAPN15 CAPN2 CAPN5 CAPN7 CAPNS1 CAPRIN1 CAPRIN2 CAPS2 CAPZA1
CAPZA2 CAPZB CARD10 CARD11 CARD16 CARD19 CARD6 CARD8 CARD9 CARF CARHSP1 CARINH CARM1 CARNMT1 CARNS1 CARS1 CARS2 CASC15 CASC2 CASC3 CASD1 CASK CASKIN1 CASKIN2 CASP10
CASP2 CASP3 CASP4 CASP6 CASP7 CASP8 CASP8AP2 CASP9 CAST CASZ1 CAT CATSPER2P1 CATSPERD CATSPERE CATSPERG CATSPERT CAV1 CAV2 CBARP CBFA2T2 CBFB CBL CBLB CBLL1 CBLN1
CBLN2 CBLN3 CBR1 CBR3 CBR4 CBS CBX1 CBX2 CBX3 CBX3P2 CBX4 CBX5 CBX6 CBX7 CBX8 CBY1 CC2D1A CC2D1B CC2D2A CC2D2B CCAR1 CCAR2 CCBE1 CCDC102A CCDC102B
CCDC106 CCDC107 CCDC110 CCDC112 CCDC117 CCDC12 CCDC121 CCDC122 CCDC124 CCDC126 CCDC127 CCDC13 CCDC134 CCDC136 CCDC137 CCDC138 CCDC14 CCDC140 CCDC142 CCDC144BP CCDC144CP CCDC146 CCDC148 CCDC15 CCDC150
CCDC152 CCDC157 CCDC159 CCDC160 CCDC163 CCDC167 CCDC169 CCDC169-SOHLH2 CCDC170 CCDC171 CCDC174 CCDC175 CCDC177 CCDC178 CCDC18 CCDC180 CCDC181 CCDC184 CCDC185 CCDC186 CCDC22 CCDC24 CCDC25 CCDC28A CCDC28B
CCDC3 CCDC32 CCDC34 CCDC38 CCDC39 CCDC40 CCDC42 CCDC43 CCDC47 CCDC50 CCDC51 CCDC57 CCDC59 CCDC6 CCDC61 CCDC62 CCDC63 CCDC66 CCDC68 CCDC69 CCDC7 CCDC71 CCDC71L CCDC73 CCDC74A
CCDC74B CCDC77 CCDC78 CCDC8 CCDC80 CCDC81 CCDC82 CCDC83 CCDC85A CCDC85B CCDC85C CCDC86 CCDC87 CCDC88A CCDC88C CCDC89 CCDC9 CCDC90B CCDC92 CCDC93 CCDC97 CCDC9B CCKBR CCL2 CCL20
CCM2 CCNA1 CCNA2 CCNB1 CCNB1IP1 CCNB2 CCNC CCND1 CCND2 CCND3 CCNDBP1 CCNE1 CCNE2 CCNF CCNG1 CCNG2 CCNH CCNI CCNI2 CCNJ CCNJL CCNK CCNL1 CCNL2 CCNO
CCNT1 CCNT2 CCNYL1 CCP110 CCPG1 CCR10 CCS CCSAP CCSER1 CCSER2 CCT2 CCT3 CCT4 CCT5 CCT6A CCT6A2P CCT6A3P CCT6B CCT7 CCT8 CCZ1 CCZ1B CD109 CD14 CD151
CD160 CD164 CD1D CD200 CD248 CD274 CD276 CD2AP CD2BP2 CD302 CD320 CD34 CD38 CD40 CD44 CD46 CD47 CD55 CD58 CD59 CD63 CD68 CD70 CD72 CD74
CD81 CD82 CD83 CD8A CD9 CD99L2 CDA CDADC1 CDAN1 CDC123 CDC14A CDC14B CDC16 CDC20 CDC20B CDC23 CDC25A CDC25B CDC25C CDC26 CDC27 CDC34 CDC37 CDC37L1 CDC40
CDC42 CDC42BPA CDC42BPB CDC42BPG CDC42EP1 CDC42EP2 CDC42EP3 CDC42EP4 CDC42EP5 CDC42SE1 CDC42SE2 CDC45 CDC5L CDC6 CDC7 CDC73 CDCA2 CDCA3 CDCA4 CDCA5 CDCA7 CDCA7L CDCA8 CDCP1 CDCP2
CDH11 CDH13 CDH15 CDH18 CDH2 CDH24 CDH4 CDH5 CDH6 CDHR1 CDHR2 CDIN1 CDIP1 CDIPT CDK1 CDK10 CDK11A CDK11B CDK12 CDK13 CDK15 CDK16 CDK17 CDK18 CDK19
CDK2 CDK20 CDK2AP1 CDK2AP2 CDK4 CDK5 CDK5R1 CDK5R2 CDK5RAP1 CDK5RAP2 CDK5RAP3 CDK6 CDK7 CDK8 CDK9 CDKAL1 CDKL1 CDKL2 CDKL3 CDKL4 CDKL5 CDKN1A CDKN1B CDKN1C CDKN2A
CDKN2A-AS1 CDKN2AIP CDKN2B CDKN2B-AS1 CDKN2C CDKN2D CDKN3 CDNF CDO1 CDON CDPF1 CDR2 CDR2L CDRT15P3 CDS1 CDS2 CDT1 CDV3 CDYL2 CEBPA CEBPB CEBPD CEBPG CEBPZ CECR2
CECR7 CELF1 CELF4 CELF5 CELF6 CELSR1 CELSR2 CELSR3 CEMIP CEMP1 CENATAC CEND1 CENPA CENPB CENPBD1P CENPC CENPE CENPF CENPH CENPI CENPK CENPL CENPM CENPN CENPO
CENPP CENPQ CENPS CENPS-CORT CENPT CENPU CENPV CENPW CEP104 CEP112 CEP15 CFAP100 CFAP119 CFAP161 CFAP184 CFAP206 CFAP20DC CFAP210 CFAP263 CFAP276 CFAP298 CFAP299 CFAP300 CFAP410 CFAP418
CFAP65 CFAP68 CFAP77 CFAP90 CFAP97D1 CHCT1 CHLSN CIMIP2C CIMIP5 CIMIP6 CIROZ CLBA1 CLMB COA8 COQ8A COQ8B COXFA4L3 CPAP CPLANE1 CRYBG1 CSTPP1 CYBC1 CYREN CZIB DCPH1
DEMA1 DEPP1 DEUP1 DGLUCY DIPK2A DMAC2 DMAC2L DNAAF19 DNAAF8 DNAAF9 DNAI7 DOCK8-AS1 DORIP1 DRC2 ECRG4 EMSY EPCIP-AS1 EPOP ERG28 FAAP100 FAAP20 FAAP24 FAM120A2P FAM174C FAM241A
FAM241B FBXW10B FERRY3 FIMP1 FIRRM FMC1 FNDC11 FSAF1 GATD3 GET3 GOLM2 GON7 GPAT3 GPAT4 GPRASP3 GRK2 GRK3 HAPSTR1 HDHD5-AS1 HDIP1 HIKESHI HPF1 HROB IFTAP IHO1
ILRUN INAVA INSYN1 INTS13 INTS15 IRX2-DT JHY KCNJ5-AS1 KICS2 KNL1 KYAT1 KYAT3 LIAT1 LINC01621 LINC02693 LINC02872 LINC02875 LINC02897 LINC02908 LINC02913 LINC03042 LMTK1 LTAP1 LY6S-AS1 MACIR
MAIP1 MAPDA MCUB MEIOC METTL26 MICOS13 MIR1915HG MISO1 MIX23 MOSMO MRNIP MTNAP1 MTRES1 MTRFR MYG1 NAXD NAXE NCBP3 NDUFAF8 NICOL1 NKAPD1 NOCT NOPCHAP1 ODAD1 ODAD2
ODAD3 ODR4 PAK6-AS1 PALM2AKAP2 PAXX PCOTH PEAK3 PEX39 PGCKA1 PGGHG PHAF1 PIERCE1 PKD1L1-AS1 POLR1G POPDC1 POPDC1-AS1 PRMT2IP PRXL2C PVALEF QNG1 QTGAL RAB5IF RBIS REX1BD RIMOC1
RIOX1 RLIG1 RMC1 RMP64 RNF32-DT RPP38-DT RTL10 RTRAF RUSF1 S1PR3 SAMTOR SELENOH SGF29 SHFL SHLD1 SLF1 SLIRP-OT1 SMIM29 SNHG28 SNHG32 SPACA9 SPINDOC SPMIP4 SPOUT1 SPRING1
STMP1 STUM SVBP TCIM TEDC1 TEDC2 TIMM29 TLE5 TMEM121B TMEM132E-DT TMEM250 TMEM266 TMEM267 TMEM268 TOP6BL TRAPPC14 TRIR TRMO TSLIG2 TWNK UQCC6 VMA22 VPS35L VPS50 VSIR
WASHC3 WDCP XTBD1 YJU2 YJU2B YWHAH-AS1 ZFTA ZNF22-AS1 ZNG1A ZNG1B ZNG1C ZNG1E
